Endothelial cell, Submandibular gland
Mus musculus, CellMarker 2.0

Cell Ontology: CL:0000115
Papers: Transient Activation of the Hedgehog-Gli Pathway Rescues Radiotherapy-Induced Dry Mouth via Recovering Salivary Gland Resident Macrophages. Cancer research 2020 (PMID 32998998)
Tissue: Submandibular gland
Condition: normal

Marker genes (1):
- Pecam1 (platelet/endothelial cell adhesion molecule 1): reported as Cd31; experiment (PMID 32998998)
